Organism: Homo sapiens
Source: Harmonizome dataset DISEASES Text-mining Gene-Disease Association Evidence Scores
Set type: disease
Association: gene-disease associations from automated text-mining of biomedical literature
Measurement: association by text-mining

Genes (22):
- FEZF1 (FEZ family zinc finger 1)
- FEZF2 (FEZ family zinc finger 2)
- ERBB2 (erb-b2 receptor tyrosine kinase 2)
- KRT5 (keratin 5)
- PGR (progesterone receptor)
- KRT14 (keratin 14)
- CSH1 (chorionic somatomammotropin hormone 1)
- ESR1 (estrogen receptor 1)
- CSH2 (chorionic somatomammotropin hormone 2)
- TP53 (tumor protein p53)
- APC (APC regulator of Wnt signaling pathway)
- MUC5B (mucin 5B, oligomeric mucus/gel-forming)
- PTHLH (parathyroid hormone like hormone)
- EGFR (epidermal growth factor receptor)
- GFAP (glial fibrillary acidic protein)
- NR3C1 (nuclear receptor subfamily 3 group C member 1)
- MUC1 (mucin 1, cell surface associated)
- CD86 (CD86 molecule)
- F8 (coagulation factor VIII)
- CDH1 (cadherin 1)
- VEGFA (vascular endothelial growth factor A)
- MIB1 (MIB E3 ubiquitin protein ligase 1)

Gene list: breast metaplastic carcinoma
